# PD232149

Organism: Homo sapiens
Source: Probes & Drugs

Targets (6):
- HSP90AA1 (heat shock protein 90 alpha family class A member 1): biochemical pActivity 5.36
- KDM4E (lysine demethylase 4E): biochemical pActivity 4.4
- MAPK1 (mitogen-activated protein kinase 1): biochemical pActivity 4.4
- PAX8 (paired box 8): cellular pActivity 5.61
- PF3D7_1443900: biochemical pActivity 5.35
- RORC (RAR related orphan receptor C): biochemical pActivity 5.3
